GO term: positive regulation of DNA-templated transcription, elongation
Species: Mus musculus
Database: Gene Ontology annotations
Description: Any process that activates or increases the frequency, rate or extent of transcription elongation, the extension of an RNA molecule after transcription initiation and promoter clearance by the addition of ribonucleotides catalyzed by a DNA-dependent RNA polymerase.
Identifier: GO:0032786
Synonyms: positive regulation of DNA-dependent transcription, elongation; positive regulation of transcription elongation, DNA-dependent
Parent terms: is a regulation of DNA-templated transcription elongation; is a positive regulation of DNA-templated transcription
Regulates: positively regulates DNA-templated transcription elongation
Child terms with annotated genes: positive regulation of transcription elongation by RNA polymerase II (58)
Aspect: biological process
Evidence codes: IBA biological aspect of ancestor; IDA direct assay; IEA electronic annotation; ISO sequence orthology; ISS sequence or structural similarity

Genes annotated directly (5):
- Aff1 (AF4/FMR2 family, member 1): involved in, ISO
- Kat7 (K(lysine) acetyltransferase 7): involved in, IDA PMID:31827282
- Parp1 (poly (ADP-ribose) polymerase family, member 1): involved in, ISO
- Scaf8 (SR-related CTD-associated factor 8): involved in, ISS; IEA; ISO
- Supt4b (SPT4B, DSIF elongation factor subunit): involved in, ISO

Genes annotated directly: involved in, IEA; ISO (4):
Ell3, Ercc6, Supt4a, Supt5

Genes annotated directly: involved in, IBA (4):
Ccnk, Ccnt1, Ccnt2, Tex24

Further genes annotated to more specific terms (52):
Brd4, Btbd18, Cbx7, Cdc73, Cdk12, Cdk13, Cdk7, Cdk9, Ctnnb1, Dab2, Eapp, Ell, Ell2, Gtf2f1, Ikzf1, Ldb1, Map2k1, Med1, Med10, Med11, Med14, Med15, Med16, Med17, Med18,
Med19, Med20, Med21, Med22, Med23, Med24, Med25, Med26, Med27, Med28, Med29, Med30, Med31, Med4, Med6, Med7, Med8, Med9, Ncbp1, Ncbp2, Ppp1ca, Ppp1r10, Pwwp2a, Pwwp2b, Tox4,
Wdr82, Zmynd8
